microRNA set: Herc3
Species: Mus musculus
Database: miEAA, miRTarBase mature

microRNAs (2):
- mmu-miR-15a-5p
- mmu-miR-7b-5p
